# multivesicular body-lysosome fusion

Organism: Macaca mulatta
Source: Gene Ontology annotations
Aspect: biological process
Evidence codes: IEA electronic annotation

The organelle membrane fusion process in which the membrane of a multivesicular body fuses with a lysosome to create a hybrid organelle.

Genes annotated directly (1):
- RUFY4 (RUN and FYVE domain containing 4): involved in, IEA

Identifier: GO:0061763
Synonyms: fusion of multivesicular body to lysosome; fusion of MVB to lysosome; MVB-lysosome fusion
Parent terms: is a vesicle fusion; is a lysosomal membrane organization; part of endosome to lysosome transport via multivesicular body sorting pathway
